Disease: Dursun-Ozgul neurodevelopmental syndrome
Species: Xenopus laevis
Database: Alliance of Genome Resources disease annotations
Description: An autosomal recessive intellectual developmental disorder characterized by varying degrees of developmental disability, epilepsy, and movement disorders that has material basis in homozygous mutation in the ELFN1 gene on chromosome 7p22.
Identifier: DOID:0070792
Synonyms: DONDS
Parent terms: is a autosomal recessive intellectual developmental disorder
Evidence codes: IEA electronic annotation

Associated genes (2):
- elfn1.L (extracellular leucine-rich repeat and fibronectin type III domain containing 1 L homeolog): implicated via orthology, IEA based on ELFN1 (Hsa)
- elfn1.S (extracellular leucine-rich repeat and fibronectin type III domain containing 1 S homeolog): implicated via orthology, IEA based on ELFN1 (Hsa)
